Organism: Homo sapiens
Source: KEA3, ARCHS4.coexp library
Content: genes co-expressed with the kinase across public RNA-seq samples

Co-expressed genes (300):
ABCA2, ABHD8, ABR, ABTB1, ACAP3, ADAM11, ADCY1, ADCY5, ADGRB1, ADGRB2, ADGRL1, ADORA1, AGAP2, AGAP3, AK5, ANKRD24, APBB1, APLP1, ARF3, ARHGDIG, ARHGEF25, ARHGEF4, ARNT2, ASPHD1, ASPNAT,
ATP13A2, ATP1A2, ATP1A3, ATP2B2, ATP2B3, ATXN7L3, B3GAT1, BRSK1, BRSK2, BSN, BTBD2, CA11, CACNG7, CADM3, CADM4, CALM3, CAMK2A, CAMK2B, CAMK2N1, CAMKK1, CAMKK2, CAMTA2, CARNS1, CASKIN1, CBX7,
CDH22, CDK18, CDK5R2, CEND1, CEP170B, CERCAM, CERS1, CHRM1, CHST1, CLIP3, CLSTN1, CLSTN3, CNP, CNTNAP1, CPLX1, CPLX2, CRTC1, CTNND2, CTXN1, DAAM2, DDN, DGKZ, DIRAS1, DIRAS2, DLG4,
DLGAP3, DMTN, DNAJB2, DNAJC5, DNAJC6, DNM1, DUSP8, EPB41L1, ERMN, EVI5L, FAIM2, FAM131B, FAM163B, FAM219A, FBXL16, FBXO2, FBXO41, FGF1, GABBR1, GABRD, GALNT9, GAS7, GDI1, GIT1, GJC2,
GLT1D1, GNAO1, GNG7, GPR162, GPRC5B, GRIN1, GRIN2C, HAPLN2, HAPLN4, HCN2, HDAC5, HIPK2, HPCA, HPCAL4, HRH3, IDS, IGSF8, IQSEC1, IQSEC2, IQSEC3, ITPK1, JPH3, JPH4, KBTBD11, KCNA2,
KCNAB2, KCNC1, KCNC3, KCNH3, KCNJ4, KCNJ9, KCNQ2, KCNS1, KCNT1, KIAA0513, KIAA0930, KIF1A, KIF3C, KIF5A, KIFC2, KLC2, KNDC1, LGI3, LHPP, LMTK3, LRP3, LRRC4B, LRTM2, LYNX1, MAG,
MAP1A, MAP3K10, MAPK8IP1, MAPK8IP2, MAPK8IP3, MAPRE3, MAPT, MBP, MCF2L, MGAT3, MGAT5B, MINK1, MOBP, MOG, MTSS2, MTURN, MYRF, NACC2, NAPB, NCDN, NCS1, NDRG2, NDRG4, NFASC, NGEF,
NPTX1, NPTXR, NRGN, NRXN2, NSMF, NXPH3, NYAP1, OLFM1, PACS2, PACSIN1, PALM, PANX2, PAQR6, PDE2A, PDXP, PDZD4, PHF24, PHYHIP, PI4KA, PIANP, PIP5K1C, PITPNM1, PITPNM3, PKD1, PLEKHB1,
PLEKHH1, PLEKHM2, PLP1, PLPPR2, PLXNB3, PNCK, PNMA8B, PPFIA3, PPFIA4, PPP1R12C, PPP1R9B, PPP2R2C, PPP2R5B, PPP3R1, PRKAR1B, PRKCB, PRKCG, PRKCZ, PRR18, PRRT1, PRRT2, PSD, PTGDS, PTPN5, RAB11FIP4,
RAB3A, RAB6B, RAP1GAP, RAPGEF4, RAPGEF5, RASGRF1, RBFOX1, RBFOX3, RGS11, RIMS3, RIMS4, RNF112, ROGDI, RPH3A, RUNDC3A, SBF1, SCAMP5, SCN1B, SCN2B, SCN4B, SEPTIN4, SEPTIN5, SEPTIN8, SHANK1, SIRPA,
SLC12A5, SLC17A7, SLC22A17, SLC25A22, SLC25A23, SLC6A17, SLC8A2, SMIM10L2A, SNAP91, SNCB, SNPH, SOWAHA, SPOCK2, SPTBN2, SPTBN4, SRCIN1, STMN3, STX1B, STXBP1, SULT4A1, SV2A, SV2B, SYN1, SYN2, SYNGR1,
SYP, TAFA5, TECPR2, TEF, THRA, TLE5, TMEM151A, TMEM151B, TMEM235, TMEM278, TMEM59L, TNK2, TOLLIP, TOM1L2, TP53INP2, TPPP, TSC22D4, TTBK1, TTYH2, TUBB4A, UNC13A, UNC5A, VAMP2, WBP2, ZER1

Kinase: AATK (lemur tail kinase 1)
